Kmt2d (lysine (K)-specific methyltransferase 2D) (part 4 of 4)
Mus musculus, TFLink, small- and large-scale evidence

Targets, continued:
Smc3 Pik3cd Gm9776 Xntrpc Dnajb11 Vpreb1a Wnt1 Klk8 Zc3h12a Dop1b Sh2d6 Tmem41b Pgm3 Adora2b Rarg Grk6 Radil Abi1 Fkbp9 Nhlrc3 Cdc42ep5 Bptf Ecpas Sat2 Rnf113a1
Pak1 Morn4 Coq5 Ccdc8 Rgl2 Lsm5 Nkiras2 CN725425 BC049762 Ucp2 Lsm14a Uimc1 Ube2c Xrn2 Asf1b Tpm3 Rufy1 Ydjc Grhl1 Tnnt1 Acap2 Dnajb4 Plppr1 Pnma8b Zfp511
Sipa1l3 Foxa3 Foxk1 Lpcat1 Rictor Sgo1 Ddx43 Ppip5k2 Tbc1d15 Btf3 Fkbp2 Lin52 Casp2 Mettl22 Zfp386 Bloc1s2 9130230L23Rik Msl2 Map1lc3a Pcgf2 Psmc4 Loxl1 Eno1 Nudt9 Cobll1
Prkaa1 Rpp25l Arrb1 Sumf2 Tsga10 Gm10762 Nucb2 Fadd Mrpl36 Dolk Anxa6 Loxl3 Eif2b2 Slc25a3 Cog6 Camk2d Zfp334 Zkscan4 Zfp93 Gm11175 Nudt19 Ptprz1 Tfam Rsl24d1 Ifitm10
Serpina3g Gm10447 Htra3 Rdh12 Zc3h12c Nrde2 Nub1 Alox5 Kctd10 Otop2 Grp Pard6a Kdm5b Fam98a Stambpl1 Mettl6 Rpl39 Golga4 Nfkbie Nxph1 Lrrc4c Ppil3 Phactr4 Pif1 Kif2c
Tmem196 Tsfm Dnaaf4 Exoc1 Hyal3 Nabp2 Phf13 Gnal Gcsh Fbrsl1 Rpl3l F11r Ybx3 Chad Tmem176a Fstl1 Zscan10 Huwe1 Stk36 Uck2 Dnajc11 Kcnj12 Emc7 Ascc2 Ttll7
Pih1d2 Asic1 Atp6v0a4 Camta1 Gdf11 Tor1a Dynlrb1 Ano10 Fyco1 H60b Iars1 Wdr86 Gspt1 Trap1 Gm5089 Zfp945 Slc6a21 Rbmx2 Tert Xpnpep3 Ttc4 Selenon Acaa1b Nudt1 Klhl3
Hpdl Sumo2 Zbtb43 Ctdsp1 Pask Lrrc31 Tnfaip2 Guca1b Nelfe Plbd1 Nrf1 Eid1 Pigk Eed Exoc5 Pdzrn3 Rpl10a Mvk Itgb4 Usp4 Prdm10 Rxrb Sdf2 Fam131b Gjb2
Calb2 Cnot8 Psen1 Acp6 Defb1 Zfp712 Spcs2 Kpna3 Rab12 Zfp971 Thoc1 Ammecr1l Rbmxl2 Cog8 Klk1b9 Hck Drd1 Cldn12 Tab2 Upk3a Dpy19l3 Kcnma1 Rab33a Spata3 Nfe2l3
Myrf Timp2 Tmem143 Ppp1r8 Fam43b Psma6 Pdlim4 Igf2bp2 Chsy1 Vps13d Susd4 Lefty1 Rnf224 Pbx4 Asphd2 Dennd6b Ythdf1 Ankrd12 Chek2 Cct5 Stau1 Lin54 Gstt1 Tmem141 Zfp536
Mycbp Polr2f Ptcd1 Trmt2a Pja2 Ufl1 Sqle Tnfsf18 Hhat Tmem266 Tada2a Rchy1 Slc22a5 Tank Gm17268 Arx Trp53i13 Septin11 Micall1 Fam124a Lhx4 4933430I17Rik Upk2 Ubr7 Ten1
Ric1 Rhod Pet100 Ogdhl Cracr2a Vars2 Rere Ccp110 Sema7a Zxdc Gan Zfp65 Hagh Dll1 Shld1 Palld Zfand1 Pink1 Rnf122 Klhl8 Fbxl18 Rasal2 Miip Asgr2 Setd6
Plxnb1 Ddias Gcnt4 Pmel Ubr1 Scn9a Sox18 Morc3 Dnttip2 Plscr1 Junb Rbl2 Zdhhc13 Srpx2 Alkal1 Zfp950 Sftpb Drc5 U2af2 Paip1 Kndc1 Ntn4 Nme4 Nkrf Txnip
Tk2 Rab38 Prkd3 Pld2 Kctd9 Src Rgcc Nup107 Adamts7 Atpsckmt Dnajc7 Chpt1 Zmpste24 Cdpf1 Emx2 Clmp Tcf12 Ca5b Cyp2t4 Bcl7a Pick1 Maf1 Pgap2 Myo18a Ece2
Poglut1 Slc17a5 Clec16a Wdr48 Abhd17c Atp23 Trim28 Spag4 Sesn1 Cd46 Bud23 Gm10549 Irak2 Mib1 Pld1 Spef1l Arl8a Cul3 Chic2 Fdxr Kmt5b Sdc1 Rab3b Stag2 Mettl13
Psmc6 Drc3 Stt3b Susd2 Cimap2 Fbxo7 Iqcg Ahcy Boll Ppp3cc Oxct2b Atp5mg Accs Atosa Arhgap33 Capza1 Macrod2 Gnpnat1 Lmntd1 Ensa Tubb2b Dop1a Uros Aebp2 Swt1
Zscan25 Sgsm3 Fam89b Jup Slc9a8 Gm28778 Abca17 Zfp236 Arhgap44 Plscr2 Asb15 Grid1 Gca Tmem219 Gmps Slc39a2 Pomgnt2 Gps2 Flvcr1 Rps25 Adgra3 Stx4a Lars2 Mgat5b Nkx2-3
Mrpl42 Cimip5 Zdhhc9 Chmp7 Gatad2b Tmem185a Mypop Areg Myh11 Usp44 Rbm5 Txndc15 Fam228a Mapkapk3 Strap Zic5 Lyset Rbm8a Shisa7 Pcmt1 Dgkz Gdi2 1500011B03Rik Ckmt2 Vcan
Hhex Polr1c Lims1 Abhd10 Tradd Socs5 Bard1 Iqsec2 Pip5k1b Ppat Tll2 Grb7 Lamtor5 Mxd3 Tmub2 Klf10 Ap1s3 Ist1 Rgs19 Zfp879 Rwdd2a Gpa33 Cfap300 Abi3bp Pdlim5
Rab3c Gprin2 Atf4 Bst1 Serpinb5 Rtf2 Rnf138 Dis3l2 Klhl28 Myh10 Zbed6 Vcpkmt Nbdy Ptrh2 Kif11 Adgrg6 Piezo1 Rxfp1 Gm20390 Megf11 Mcrip2 Zfp697 Pnrc1 Fkrp Srsf1
Tmem88 Akt1 Parn Tmed4 Spata22 Coa4 Nlrp4f Megf10 Rab11fip1 Zfp106 Rabl6 Txlnb Coxfa4l3 Fgf22 Siva1 Dctn3 Trim68 Tiam1 Yipf2 Camk1d Tmem165 Mboat7 Rap1a Elk1 Mgst3
Lpcat2 Zbtb49 Gpr137b Tmem69 Ccl25 Il1r1 Atf5 Ehbp1l1 Tmem115 Rnf185 Nop14 Prim2 Slc9a5 Prrx1 Caap1 Dnajc28 Asnsd1 Pogz Mki67 Actl6a Cd24a Trnp1 Rnf14 Wdr77 Chst10
Surf6 Cdkn1a Zkscan5 Tpgs2 Alkbh7 B3galnt1 Ptprm Slc6a20a AW146154 Gm5627 Pcbp2 Saal1 Gosr2 Fam114a1 Dlc1 Atp10a Tjp3 Zfp362 Acvr1 Alkbh2 Alg2 Babam1 Eci2 Zscan12 Mynn
Kctd18 Ankrd35 Rab5a Mylk3 Cilp2 Rint1 Ctdspl2 Svil Med17 Fank1 Slc44a4 Slc20a1 Tpgs1 Hars2 Eme2 Lurap1l Mtrex Qdpr Top6bl Tbcel Mcm8 Usp35 Phf2 Col6a3 Serinc4
Mtx1 Lpgat1 Esco2 Kbtbd12 Imp3 Zfp28 Wdr47 Nxf3 Lrrk2 Pik3r4 Uqcrq Kcns2 Nptx2 Stx17 Epas1 Gm28044 Hormad2 Rcan2 Bcap31 Bloc1s5 Pkia Zfp286 Pias4 Rrm2 Gclm
Zswim6 Pds5a Mterf3 Ccn5 Chd9 Bpnt1 Mab21l3 Gpr137c Bri3bp Grin2c Tpi1 Gfra1 Ccndbp1 Mterf4 Hspb2 Cnot12 Cep44 Rps9 Acp3 Ptchd1 Cldn11 S1pr3 Snap47 Mtif3 Mocos
G3bp1 Ctsz Cnnm2 Atp5pd Disp2 Brwd3 Tfdp2 Mmaa Fam171b Chst11 Hgsnat Zdhhc16 Spata2l Rtf1 Gm11042 Arih1 Cpa2 Bin1 Gtf2h2 Dcaf7 Dhrs3 Abcb7 Cfap184 Mapk9 Arsg
Zfyve16 Selenow Cfap100 Eef1akmt2 Gpatch4 Tuba1a Prkcz Morn3 Wbp2nl Tex10 Ccni Gclc Clu Nars2 Ubc Cc2d1a Acaa1a Lgals8 Insig2 Crlf3 Ip6k2 Catspere2 Dnai1 Zfp1007 Wfdc2
Nt5c3 Traj11 Ephx4 Zfp385b Mon2 Zfp512b Abraxas1 Sox7 Sack1g Zfp68 Mastl Mas1 Sgpl1 G6pc3 Fnta Zfp524 Zeb2 Ubxn2a Six2 Tex52 Nmt2 Bmp8b Atrx Tafa4 Gm20422
Cpsf2 Snrnp70 Lrrc63 Med31 Nucleolin Utp14a Gm37240 Cdipt Il18rap Csnk2a2 Gm27021 Cbx6 Pard3b Herc1 Ca12 Ndufv3 Fuca2 Txnrd3 Ar Canx Thsd4 2610318N02Rik Aif1l Arl6 Hyou1
Otog Dkk3 Tor1aip1 Piezo2 Stk32b Xpo7 Sf3a2 Lbh Triobp Sypl1 Ddx41 Vmn1r45 Zfp426 Tecpr1 Rell2 Ldb1 C1rl Ppp2r5c Cyp1a1 Ndufa5 Surf2 Sin3b Ampd3 Pfn4 Dpep1
Per1 B3galt4 Hsf5 B930094E09Rik Tm2d1 Fsd1l Galnt18 Zfp458 Ube2d2b Ffar4 Pam Sec11a Srfbp1 Lect2 Ptbp1 Rhbdd1 Emb Nelfb Nfat5 Bcl2l2 Napb Pdap1 Pabpn1 Smarce1 Pxk
Ddi2 Tmem242 2200002D01Rik Tacr2 Rft1 Mast3 Bnipl Slc39a8 Cnih4 Klk9 Vps26b Mphosph9 Ski Fam193a Peli1 H2ac15 Creld2 Aldh9a1 Neu2 Mlh3 Podxl2 Snrnp40 Gstk1 Kansl1 Ncoa7
Kcnq2 Rpl14 Plxna3 Bag1 B3gnt8 Dph1 Hcfc2 Ggt6 Zcchc7 Ceacam10 Sgsm2 Krt18 Adgrg5 Nyap1 Ccdc160 Nipal3 Pptc7 H2-Q6 S100a6 Clip4 Tnrc6a Lrtm2 Atf7ip Cul4b Ccdc146
Psmg3 Lama1 Stx5a Rexo4 Hs1bp3 Syt8 Samd10 Zswim3 Npdc1 Auh Mettl25b Cad Polr3a Pla2g12a Mccc2 Mmp11 Actl6b Lrch4 Zdhhc21 Irak1 Ppp2ca Akirin1 Pank1 Mindy3 Abhd5
Hypk Glmp Psmb2 Srgap2 Cmah Aph1a Arhgap10 Arhgdia Robo4 Gfod2 Crabp1 Chd3 Zfp280d Ddb1 Zfp26 Hoxd10 Zbtb7b Zfp365 Cngb1 C3ar1 Igtp Dalrd3 Mrps18a Lama2 Bcl6b
Dazap2 Btbd10 Thumpd1 Vgll4 Ccdc73 Ogg1 Btf3l4 Slc26a11 Trub1 Ntm Plekhb1 Lrrc38 Fbxo32 Mitf Prodh Pus7l Fancm Mns1 Ulbp1 Wdr91 Exosc7 Acly Slc40a1 Ugcg Rangrf
Ubp1 Lrig1 Cacna1a Vps36 Stat3 Lbx2 Ext1 U2surp Spns1 Tgtp2 Slc16a4 Eif3m Pak5 Pus3 Abcc3 Iqub Slc66a1 Zc3h6 Rnf6 Cpap Golph3l Ublcp1 Eea1 Zcchc13 Axl
Grin1 Galnt11 Mlxip Tomm5 Mroh5 Six5 Gm10801 Maco1 Cited4 Gm5475 Lyl1 Pmepa1 Mrpl55 Oga Adarb1 Polq Pctp Mcub Tmem130 Pcsk6 Hmx1 Pa2g4 Cabin1 Rpl17 Qrfpr
Dcun1d4 Nt5m Mmp17 Tmem11 Ppp2r3c Zfp280b Nat8l Whrn Chmp3 Swap70 Ankrd34a Ndufs1 Setd7 Agk Sbf2 Snap29 Gm16253 Rbmx Lyrm1 Cd99l2 Parp14 Slc15a4 Tspyl2 Mmp25 Tinagl1
Gtf2e1 Dram1 Crls1 Cdk17 Cpxm1 Mad2l1 Ghdc Anp32b Tmprss12 Polk Slc46a1 Cacna2d1 H2ac11 Ttyh1 Erap1 Mrpl34 Cand2 Kat14 Vcam1 Taf15 Prkd1 Zer1 Rnf7 Pgr Slc35e3
Tnni1 Mrpl41 Fkbp1a Usp34 Cpne3 Fbxo11 Gorasp2 Trib2 Stxbp5l Plagl1 Rcor1 Clip1 Aff1 Dnajc9 Efr3a Epb41l4a Grifin Armh3 Sytl1 Rbm46 Hacd3 Dnaaf2 Fap Galnt9 Mmp23
Gm5617 Lrrk1 Sobp Tsg101 Bcl11b Rxylt1 Tmem38a Drc2 Coq10a Ppp3r1 Fv1 Pex11b Ankra2 Tcf24 Pdk3 Micos10 Zfand4 Chtf8 Nipal4 Telo2 Armcx1 Kcnj4 Hgs Slc13a3 Plac8
Fam20c Clic4 Stk10 Iffo2 Elovl2 Sipa1 Bak1 Taf4b Txnl4b Ddx20 Ube2d2a Fam120a Kmt5a Nup205 Cbr4 Rnmt Nfe2l2 Lfng Fkbp1b Ankrd2 C8g Tmem218 St8sia5 Ca14 Rc3h1
Gm10295 Fbll1 Srpk2 Elovl6 Szt2 Pard6g Gtse1 Zbtb35 Akr1b1 Prpf31 Ncapg2 Mustn1 Dapk1 Prn Tm6sf1 4930522L14Rik Mapre3 Cxadr Camk2b Traj23 Osm Nphp3 Zfp267 Tmem87b Adrm1
Ift22 Stx2 Ankrd45 Drc1 Ccdc60 Asl Glb1l2 Duoxa1 Phlpp2 Slc14a1 Rspry1 A830005F24Rik Cript Stk33 Rdm1 Bbs7 Rslcan18 Pdlim7 Ube2w Snrnp27 Lrp12 Bicd1 Gprin3 Vax1 Dcbld1
Tspan33 Crim1 Atp2a2 Sod1 Fosl1 Zfp956 Strada Plxnd1 Rarb Gm9936 Klhl5 Apoo Trav13-2 Golga3 Serinc5 Slc20a2 Clk3 Ppie Slf1 D430019H16Rik Tatdn1 Setx Gm20441 Pdhx Tmie
Krtap5-21 Pla2g2e Tspan1 Them6 Fezf1 Gpc3 Mis12 Yars1 Pdzk1ip1 Hddc2 Atg4d Sp6 E2f2 Sgce Zfp446 Nipal1 Ctsg Hspbp1 Slc4a11 Fmnl3 Zcchc2 Srebf2 Tmem127 Txlna Alcam
Kcnh1 Capza2 Maml1 Aig1 Idnk Timm21 Atp6v1c1 Nmd3 Clxn Clk4 Tafa5 Elapor1 Rhof Lhx3 Slc25a11 Tmt1b Ncam2 Cimap3 Kdm4d Chdh Gng11 Rlim Eid2b Knop1 Srp14
Aco2 Pradc1 Snrnp200 Rhbdd2 Hlcs Foxc1 Rbbp5 Naa80 Sh2d1b1 1700056E22Rik Coch Padi2 Gm10941 Uhrf2 Prdx2 Tmem87a Cbln2 Nkx3-1 Zfp266 Ncan Gm11146 Fubp1 Scube2 Cbx7 Cklf
Prss16 Arhgef15 Niban2 Crebzf Ribc2 Amacr Or2b11 Sh3rf2 Itpripl1 Sorbs2 Ints10 Kcna4 Neil2 Mtfr1 Gm9922 Pnpla7 Morf4l1 E130208F15Rik Marveld3 St13 Tmem97 Galk1 Ifi35 Ssx2ip Usp48
Ankrd50 Pygo1 Mobp Fam229b Chd1l Cdh2 Immp2l Npr2 Mtmr9 Gm525 Catsperg2 Xpa Pus1 Hsbp1 Dok1 Tnpo2 Sh3rf3 Tsc22d3 Shroom2 2310022A10Rik Slc39a7 Dna2 Heatr6 Fam185a Gatd1
Amigo1 Pola1 Mecp2 Chrnb1 Edc4 Bach2 Ssbp1 Rnaseh1 Enoph1 Banf1 Mmp2 Poglut2 Fbxo48 Ccdc28b Thap4 Hs6st2 Mtmr14 Ifih1 Lrcol1 Marchf5 Alkbh5 Krtap1-5 Hemk1 Foxj1 Pals2
Slc27a3 Zrsr2 Neu1 Trpm1 Arsk Trmt10c Celf5 Rad54l Matn2 Cdk7 Zfp952 Egr1 Nmi Dock9 Ch25h Unc5c Bud31 Nup50l Or10d3 Nrcam Dhdh Uap1 Eogt Dars2 Pbx1
Noxo1 Cdv3 Flt4 Rab8a Ino80b Camp Mrpl20 Cdc42ep2 Tspan11 Cspg4 St6galnac2 Csgalnact2 Svbp Osbp Fbxw5 Pank2 Ndufc2 Tmem106b Mall Ankrd13a Enah Pdk2 C1qtnf5 Ube2e1 Cdh6
Mocs1 Pdgfrb Dlg1 Catsperd Ankrd16 Dck Akain1 Usp32 Ca8 Cabp7 Gstt3 Mtmr3 Cetn4 Cox18 Itprid2 Gpr21 Mphosph8 Tmem108 Plekha3 Ifitm2 Echdc3 G3bp2 Fxn Fam149a Cep55
Me1 Aars2 Cavin1 Agbl2 Zfp418 Zyx Pum1 Rab11fip3 Rab27a Hspb3 Trim35 Rimkla Irx5 Rgl3 Micos13 Tmem151a Rgs20 Gm11627 Guk1 Pisd Ptger4 Bhlhe40 Spic Ecel1 P4ha3
Matn4 Ormdl1 Mbip Tmem171 Jrkl Syne2 Rab20 Tmem37 Lrfn4 Wwp2 Mafk Aga Kcnk3 Dek Terb2 Rbms3 Ppargc1b Lyrm7 Eif2s3x Ptpn23 Ntf5 Ccsap Tcaim Gabrb2 Nrxn2
Cfap97 Prmt3 Fcho1 Srrm4 Dnhd1 Ifitm3 Adss2 Bcl2l12 Trim65 Epcam Cited1 Prr23a3 Oip5 Pikfyve Efhd2 Tppp Hif3a Rnd2 Slc2a5 Dmac2l Atxn7l3b Agtpbp1 Piwil2 Npffr1 Rpl31
Agap3 Bcas1 Ccnc Foxi1 Rtl6 Mrpl17 Gpr153 Elobl Shprh Zdhhc20 Snn Ube2f Nit2 Mob1a Tal1 Gorab Ulk1 Prkar2a Casp14 B3gnt7 Rest Camsap1 Map3k15 Oma1 Vegfd
Gla Uchl1 C1rb Mcm4 Cavin2 P2rx7 Phka2 Trafd1 Grep1 Npas2 Spty2d1 Ptger1 Actb Nexmif Gbx1 Plcg1 Hps3 Bdnf Chek1 Bcs1l Wwtr1 Gm10719 Plxna2 Trim14 Pdxk
Slc48a1 Ikbke Tsnax Arfgef3 Prdm5 Slc75a1 Tenm3 Plcl2 Tfcp2l1 Ipp Mpst Cdh22 Paip2b Csad Vps11 Fam227a Yaf2 Egr2 Saxo6 Thap1 Tmem275 Mettl2 Dnmt3a Mfap3l Tmtc4
Mdc1 5730507C01Rik Ehhadh Arl4d Lipe Rpl38 Elapor2 Noct Lypd6 Ccdc15 Anapc11 Arhgap23 Nol4l Mkx Narf Tmed7 Rab2b Actr1a Srl Farsb Celf1 Gdpgp1 Tnfrsf8 Ppp2r2d Syt15
Ephb1 Prpf4b Creb1 1700020L13Rik Shisa5 Ddit3 Dusp22 Cyc1 Fgd4 Tcn2 Armc10 Rab31 Bcl9l Snapc2 Fam149b Map3k3 Pfkm Fbxo15 Gm14137 Map2k6 Plekha2 Zfpm2 Bend4 Tlr4 Sgms1
Fgf21 Troap Taf9 Tmem231 Gtpbp2 Rsrc1 Catip Mkrn1 Mab21l2 Wrnip1 Uvrag Gm11149 Ppp1r15a Syt13 Pou3f3 Clgn Fam120c Tmem82 Cfap36 Fibp B4galnt3 Thbd Krt87 Drgx Sike1
Tmem65 Adgrl3 Ncln Stip1 Agap1 Rbms2 Rbm14 Prss36 Asph Gm10645 Fzd4 Sprr2j-ps Gstz1 Ebf4 Atp8a2 Tex14 Cox6c Cmbl Actg1 Dcaf1 Cip2a Eif1b Elk3 Trappc2b Mdn1
Nedd1 Pde3b Tmem106a Hax1 Pknox1 Slc35d3 E030030I06Rik Stra6 Mro Cyp2s1 Chchd6 Hes5 Tmem245 Gata1 Fam53c Gpr162 Mageh1 Jhy Mmp9 Utp20 Polr3c Cox15 Cplx1 Map6 Tstd1
Pcgf1 Cfap58 Gpc6 Chmp2a Afg3l1 Inha Rfc2 Bend3 Zfp808 Med26 Cntfr Cby1 Slc7a7 Fbln1 Hip1r Col1a2 Hnrnpr Ddr1 Bscl2 Slc19a3 Nup54 Begain Cdca2 Atn1 Prune1
Zup1 Pax9 Tfpi Entpd3 Zwilch Tbc1d8 Atp6v1c2 Parp10 Fam90a1b Fndc3a Gm20695 Slc4a4 Trim66 Cd276 Arpc5l Dgcr2 Smg1 Tdh Xpo5 Plxna1 Coq7 Zfp90 Mtnd6 Baiap2l2 Ezh2
Vrk2 Galnt7 Noc4l Tmem222 Cacnb4 Stard13 Dnajc4 Got1 Grb2 Paqr3 Tgds Uba52 Bend7 Nodal Magoh Prmt6 Nceh1 Celf4 Pkn1 Creg1 S1pr1 Fbxl9 Bex2 Zfp397 Dync2i1
Shd Slc52a3 Lrp4 Trp53bp2 Smtnl1 Pcbd2 Nrep Hectd1 Rps6ka5 Tfb1m Abca4 Neu3 Alkbh6 Mertk Cacnb3 Bcan Evc2 Adap1 Eif4a1 Ano7 Greb1l Hnf1a F2rl2 Slc38a6 Sf3a3
Zmym5 Nell2 Amdhd2 Cpne4 Ndufb6 Pdia6 Atic Trim25 Ccnb1 Nf1 Mrps22 Mansc1 Slc28a3 Pacrgl Plk5 Nol7 Izumo1 Rps16 Sp2 Barhl2 Pomt1 Rgs14 Fzd5 P2rx6 Rcc1l
Zfhx4 Psmf1 Tstd3 Aurkb Shkbp1 Wdr24 Slc6a4 Evpl Rorc Tgm5 Disc1 Eaf2 Stpg4 Cs Eomes Trp53rka Gm17349 Prom1 Creb3l1 Caml Fut2 Macf1 Zfp84 Dhx8 Nat2
Orai1 Tet3 Tbx15 Mroh8 Dld Mak16 Thap7 Qrfprl Isoc1 A430033K04Rik Nscme3l Spata7 Emc1 Atf1 Ddx11 Dlk2 Myc Hif1a Arhgap22 Tubg1 Basp1 Dipk1b Krt222 Zfhx3 Pdha1
Kif3c Lhfpl5 Syp Rpap3 Trmt10b Ptbp3 Cox11 Hbp1 Mthfsl Zpld2 Mlkl En1 Nup188 Abi3 Mettl9 Tlx2 Rpgrip1 Nkiras1 Olig2 Krt80 Pla2g10 Rbm18 Gata2 Cdc42se2 Tuba1b
Nol6 Rnf215 Ndrg3 Otud7b Rnf114 Pak4 Elp6 Slc24a1 Hand2 Kcne3 Arhgef10 Mroh4 Cd38 St3gal6 Nxn Fastk Lclat1 Adamts4 Park7 6030452D12Rik Pdzd8 Gm14401 Impdh1 Icam4 Dnmt1
Rilpl2 Fam174b Cdkl1 Hace1 Sec31a Isca1 Il20ra H2bc4 Lars1 Tsx Lysmd3 Pdcd6 Mthfr Hoxa2 Kras Slc4a1ap L1td1 Ccnt1 Rasa2 Cdh10 Sft2d1 Podxl Hspb1 Ubxn1 Reep1
Lsm4 Kat2b Rock1 Toe1 AI987944 Ints9 Togaram1 Cwf19l1 Tspan3 Prkcsh Uqcrfs1 Usp29 Taf10 Msx1 Clec12a Usp37 Hccs Guca1a Mc5r Atp5f1c Scarf1 Gm3604 Tmcc2 Ndufa11 P2rx3
Tlr3 Slc7a1 Nup42 Smim3 Ramp2 5730596B20Rik Zgpat Acsl5 Mical2 Zranb2 Tm7sf2 Ap3m1 Gm10800 Gdpd4 Ppm1g Ankrd1 Skil Shroom1 Esrp1 Cnih2 Lxn Ccn3 Spg7 Snx9 Metrnl
Babam2 Rnf17 Wdr25 Zfp2 Hnrnpm Atp6v1h Ephb6 Casp3 Nbas Oard1 Nol3 Nr2f2 Ptgs2 Guf1 Nfe2l1 Coro1c Zhx2 Slc9d1 Myl9 Washc5 Hexd Mettl23 Qtrt2 Tmod3 Grpel1
Bid Fabp7 Sfxn1 Helz Dipk1a Zfand2b Tbc1d2 Tor2a Dzip3 Dact1 Cox14 Rasgrf1 Syndig1 Adck5 Pde7a Safb2 Edn1 Pcolce Ifi47 Azi2 Zar1 Arid3c Cotl1 Ddx56 Nrxn1
Gata4 Fbxo39 Sync Hs3st3b1 Rassf2 Scube1 Rims3 Rex1bd Zdhhc1 Scaf1 Plekhh2 Sart3 Pebp1 Glp1r Lrpap1 Zfp251 Mapda Hoxa9 Hdhd5 Gal Fut10 Zbtb42 Rprd1b Thoc6 Psg19
Mapk1 Slc38a1 Lmo1 Phf3 Tsku Poldip2 Adam10 Nme1 Hoxc12 Cfap54 Ankrd10 Prcd Tmem198b Cul5 Zgrf1 Etv3 Mark1 Tmem94 Ntrk1 Trrap Noa1 Cdc50a Tbk1 Lyn Wars1
Fgf10 Bmp1 Ss18l2 Steap1 Igf2bp3 Abhd18 Snrpg Traj32 Orc3 Gfus Ube2g1 Ficd Sms Hint1 Col27a1 Pigu Cyb5r1 Fbxw10 Scg5 Gpr27 Cd320 St8sia1 Fibcd1 Sat1 Slc6a16
Cybc1 Pex11g Slc2a9 Arhgap20 Tcirg1 Bpifb4 Psmd13 Emilin3 Fam221b Ppp2r1b Atxn7l3 Zfp566 Sycp3 Amz2 Cgas Gpr146 Anxa2 Acss2 Tmsb15l Mylpf Fetub Rftn2 Ankrd40 Mms22l Faf1
Agpat2 Mtcl2 Anln Adamtsl4 Alpk3 Aarsd1 Fign Efna3 Abhd15 Oxct1 Gm12258 Fcf1 Stmnd1 Med7 Sfxn3 Ndufb4 Ccdc167 Hnrnpd Cldn7 Gm42957 Tbpl1 Gm20547 AU040320 Htatsf1 Gpatch11
Atp5if1 Abtb2 Wdhd1 Smdt1 Ptgr3 Rcan1 Trappc10 Csrp1 Zfp800 Lrfn1 Tdrp Fam227b Itgb1bp1 Itgbl1 Oaz2 Tor3a Rbm33 Them4 Med13 Tbc1d10a Rnf31 Scamp2 Tbc1d22a Dgcr6 Pcdhb4
Tcp11l2 Wnk4 Lrsam1 Fiz1 Golga5 Tnc Irgm1 P2rx4 Pik3c2a Zdhhc14 Ttf2 Clec2l Ephb4 Gramd1b Tmt1a3 Ndufaf7 Haus3 Kdm3a Lysmd2 Mocs3 Morc1 Fam13c Trib3 Cramp1 Wipi1
Polrmt Prmt2 Peak1 Dppa5a Pecr Copa Rilp Nkd2 4930518I15Rik Nfu1 Dennd4c Gjc1 Pelo Pgam2 Fpgs Ier3 Dhrs7 Ino80c Rpl18a Rnf169 Pik3cb Hbegf Slc25a19 Slc12a6 Cdc23
Rabgef1 Hoga1 Cask Mbnl3 Sapcd1 Ehbp1 Mark4 Cdk15 Cntd1 Prpf8 Rab29 Lratd1 Necap2 Ccdc17 Chi3l1 Dstyk Ocel1 Dgat2 Cfap298 Pdgfc Smpd5 Sbk2 Acsl4 Zfp174 Eif5a
Prps2 Nptx1 Emilin2 Ube2e2 Pnma2 Mtrf1l Hdc Stam2 Smad6 Prtg Ddx59 Rangap1 Uqcr11 Rfx6 Sec16a Btrc Tprg1l Clk1 Fam20b Xylt1 Spta1 Ttc16 Nell1 Doc2g Hspg2
Cep78 Pcdh19 Ctxn2 A530084C06Rik Tasp1 Pkd1l3 Cdkn2aip Pds5b Gchfr Rpl7 Emc8 Gm12185 Ttl Alox5ap Hoxd3 B4galt7 Ddx18 Atxn7 Nap1l4 Zcchc12 Pan2 Pcsk4 Deaf1 Col25a1 Clip2
Agfg2 Lmnb2 Tacc2 Arfgef1 Chfr Kcp Zfp276 H2-M5 Ywhab Csnk1d Serpina3f Zfp568 Rmnd5a Pnkp Drc4 Hoxa10 Fdft1 Lonp2 Nsg1 Nkx2-2 Hormad1 Cox5b-ps Arl6ip4 Crlf1 Zic4
Btbd18 Scamp1 Exosc2 Tm9sf3 Poglut3 Slco2a1 Sarnp Stk25 Heyl Wdr90 Tmem234 Eif3l Ccdc159 Uba5 Lrriq3 Gpat2 Kifc2 Hmga1 Siae Cenpt Arhgef3 Kiss1r Gpr108 Gsta1 Spmip8
Cib1 Arap3 Sdf4 Notch3 Tsc2 Slc25a44 Acvr2b Uba2 Bmper Pnma1 Nsd3 Scamp4 Parp11 Cd82 Nrg2 Ddx4 Dux Zfp182 Hsd17b7 Snx31 Slc8a3 Mkks Stard6 Prdx3 Gmeb1
Ik Mapk6 Exosc8 Pphln1 Slfn9 Sprr1a Gdf10 Eif4h Dlgap3 Vangl1 Gal3st3 Nrros Apela Pip4p2 Dmap1 Fmr1nb Dlgap4 Maoa Gid8 Tubgcp4 Alkbh3 Zswim2 Gsr Fbxl3 Pdlim1
Ptp4a2 Mtch2 Tcaf1 Tnnc1 Plek2 Ttc9 Thap3 Obsl1 Rnf121 Rps27l Tnfrsf21 Tet1 Elk4 Tapbp Incenp Timeless Wnt9b Carm1 1700010I14Rik Ano6 Blvra Mrps25 Polr1has Ezh1 Ccno
Tmem208 Rbpjl Sh3bp5 Inppl1 Saraf Onecut1 Dnajc18 Cep85l Tmub1 Ganc Ccdc83 Zfand2a Wdr76 Gltp Figla Foxo3 Ilrun Rbm48 Dusp1 Hoxa5 Emd Usp40 Pdcd2l Mapk8ip1 Nudt6
Oas1d Senp7 2410002F23Rik Cebpd Pla2g12b Gm15217 1600014C23Rik Usp15 Abcd2 Slc46a3 Medag Med14 Ebf3 Pou4f1 Cmtm6 Ncoa1 Repin1 Smarcal1 Ldb3 Col5a3 Polr2l Xk Yae1d1 Calcoco2 Wnt2b
Ralgps2 Wdr95 Ttll12 Sdc3 Emp3 Ppp2r2c Hrk Gmpr2 Uba7 Tes Ctsb Rbm4 Lmbrd1 Flad1 H2bc22 Supt4a Fhip2a Ubl3 Tnfsf12 Alg11 Clec4g Emid1 Wdr27 Isoc2b Arfgap1
Pear1 Lnpk Mzt1 Padi6 Rnf7l Pot1a Zfp120 Cyb5rl Sgsm1 Abhd8 H2ac22 Cnbd2 Zfp235 Upk1a Nup35 Kif2a Lonrf2 Gata3un Ndufb5 Nol9 Grid2ip Lypla2 Cenpn Nutf2 Bax
Kcnip3 H2bc18 Tmsb10 Nabp1 She Atraid Pcnt Mapkapk5 Cdc42bpg Mapk11 Plgrkt Ptpn14 Vgf Arfip1 Txn2 Abcd4 Rtraf Mettl3 Kcnn3 Aars1 Ankrd46 Ybx2 Aatf Casr Nxph4
Ppp2r2b Zbtb6 Oas1a Cog3 Dhx34 Ivns1abp Rock2 Kirrel1 Abcc6 Tmem175 Heatr5a Gm10300 Usp9x Ttc1 Utp4 Ctnnb1 Ccdc121rt3 Amph Ccdc69 Ctnna2 Sorbs3 Bahd1 A230052G05Rik Naglu Vezt
Gprasp3 Sqstm1 Nedd9 Wtap Rdh10 Sec23b Rasd1 Prelid3b Ano1 Setd1a Ncbp2as2 Msmo1 Arl8b Pgam5 Pcca Dynlt4 Sft2d2 Pik3c3 Igfbp6 Epb41l1 Myef2 Tnrc18 Defb21 Ndnf Phf14
Gins3 Hmcn2 Atf7 Gfpt1 Ccdc85b Ccar1 Btbd19 Anks3 Ubr4 Tysnd1 Vwa3a Qki Itga3 Raf1 Ercc1 Eif2s2 Iqgap3 Kdf1 Tfdp1 Tnfsf8 Nsl1 Rsl1d1 Zkscan8 Ehmt1 Nr4a2
Kcne1 Vav2 Gm20661 Slc7a6os Unc5d Kcnj2 Agpat4 Ube2s Kif7 Maml2 Pdcl2 Irgq Arrdc2 Wnt7a Mettl28 Ccng2 Gak Taf3 Lingo1 Nherf1 Clcn7 Raver2 Naa11 Aldh1b1 Gm20708
Trim47 Bcr Aamdc Mras Tunar Slc25a17 Ccdc28a Hspe1 Jade1 Gstm3 1700028K03Rik Ifi27 Ube4b Slc6a9 Fgd5 Magi3 Mb21d2 Tctn1 Lctl Tmem35a Rplp0 Ticam2 Nup155 Afap1 Acvr2a
Slc25a2 Zfr2 Tent5c Xkr8 Pdpk1 Kng2 Sox6 Rtkn Trim11 Rtn4ip1 Zswim7 Tbc1d17 Tmppe Slc23a4 Alg1 Fstl5 Nek1 Spmap2l Dapk2 Sfi1 Npff Arhgef25 Zfp935 Slc25a45 G2e3
Dlgap5 Morc2b Mtf2 Slc10a3 Zbtb7c Dnajb5 Ifitm6 Glo1 Pcif1 Dhx32 Arhgap1 Zbtb5 Gpr63 Golga1 Ube2j1 Tcaf2 Art4 Rnf170 H2-T13 Zfp729b Man2c1 Plac1 Hoxd9 Apeh Ang2
Me2 Gm43552 Cyren Pitpna Nr2f6 Abca7 Smim17 Nhsl1 Havcr2 Dusp13 Cpz Edem2 Atxn1l Kbtbd4 Trpv4 Amt Zfp941 Gsdma Dsn1 Tent4b Snx17 Fgf23 Tal2 Ankrd13c Meak7
Zfp688 Trnau1ap Slc30a4 Tmco4 Slc32a1 Wee1 Pxdc1 Derl3 Lcmt1 Crot Plcxd1 Hnrnpul1 Unc5a Pou5f1 Bloc1s3 Gmppb Zdbf2 1810049J17Rik Dapp1 Zfp667 Ncald Slc11a2 C730034F03Rik Fbh1 Nbea
Ift70a1 Mbd5 Pxylp1 Panx1 Marchf6 Otud7a Zfp523 Klf8 Gstt2 Ltn1 Glt8d2 Hoxa7 Akr1c20 Rasgrp2 Kank2 Celf6 Pnldc1 Sergef Prkca Slc7a11 Dnajb12 Cwc27 Zfp936 Kank4 Vbp1
Pop1 Gins2 Stub1 Lrrc8b St6galnac6 Ctsw Dbndd2 Zfp422 Dmrt1 Abcc8 Tbc1d10b Rbm45 Nat10 Dhx16 Rpl35a Fggy Izumo2 Krtcap3 Qrfp Nosip Lama3 Xpo4 Zfp457 Lmna Nme5
Cdc27 Ccdc87 Tnrc6b Gck Wdfy1 Kif3a Ccdc25 Cyb5a Prpf38b Ids Esam Mnat1 Gas1 Ca9 Sec22c Uqcc2 4930519G04Rik Kank1 Srgap1 Mgat2 Gjb5 Mterf2 Dcaf17 Adamts2 Nkain2
Vax2 Vps26a Gss Scamp5 Ctu2 Aimp1 Tacc3 Rnf217 Cers5 Fez2 Tmem43 Clint1 Tmt1a Dsc2 Tmem9b Nr4a3 Rtn3 Epha8 Apbb1ip Rbpj Mamdc4 Plekha5 Pskh1 Atp2c2 Sucla2
Spsb3 Tbc1d25 Tubgcp2 Zfp39 Pcdh18 Atp6v1b2 Adar Ttc12 Mrpl54 Pacsin2 Kif15 Zmiz1 Apobec1 Xpo1 Fndc3b Eml3 Slc25a16 Plekhf1 Npy4r Scrn3 Dmtn Ache Tra2b Pcbp3 Gm20458
Suz12 Hunk Tmem260 Tspear Brip1 Obi1 Ndufaf4 Pcdhga9 Atp8a1 Pgap6 Rapgef1 Rb1 BC034090 Gm5447 Ggnbp1 Sar1a Muc1 Rsph9 Cuedc2 Hdhd2 Cnot2 Klhl42 Tyw1 Cox7c Nfyb
Mmachc Saxo1 Tmem9 Adcyap1r1 Aip Pitx3 Sh3d19 Gatb Pcsk5 Srsf10 Dnmt3l Fbn2 Lnx1 Syne3 Dnajc5g Tmem14c Hdlbp Brd8 Hspa12a Hdac1 Slc29a2 Ctnnal1 Hsd11b1 Tmem179 Cenph
Rsrp1 Nme3 Sec16b Dpep2 Ranbp9 Mark2 4933427D14Rik Gpx1 4930519P11Rik Epb41 Dchs1 Bhlha15 Mybl2 B4galt6 Ranbp3l Lag3 Msl1 Kif4 Tcp11l1 Tomm34 Adnp Cpsf6 Dbn1 Fbxl15 Fbln5
Il34 Dclre1a Cercam Mindy2 Rad23b Scnm1 Ddx55 Nagk Lama5 Cfap44 Elovl5 Col4a1 Sparcl1 Barx2 Srsf3 Cdkl5 C2cd4c Rps23rg1 Nfia Zfp790 Nphs1 Gpx4 Slco3a1 Snx20 Sh3gl1
Arrb2 Zfp329 Cfap20dc Scfd2 Mlf1 Baiap2 Gpalpp1 Mid1 Tmx2 Zc3h10 Mrpl38 Tmx3 Cimap1b Slc1a1 Prx Rab30 Tmem126a Hspbap1 Amn1 Smg5 Cenpa Aptx Ubash3a Tril Erbb2
Inpp1 Emc9 Zfp326 Dhrs4 Rab11a C2cd4a Tmc5 Msh4 Rtn4rl2 Kat8 Gmfb Gm20479 Dlx6 Pag1 Iqch Serpine1 Pih1d1 Kcnh2 Smox Mrpl45 Fbxo44 Prorp Arhgef2 Ctsl Mafb
Dtd1 Hdac4 Cisd1 Nusap1 Kdm1a Pura Nup85 Tram1 Pole3 Sufu Smg6 Dennd5b Epn1 Qng1 Gria3 Fto Vps37b Lrif1 Rbpms2 Pin1 Tcf7 Ifi205 Tmsb15b2 Hrh2 Acbd3
Inhbb Kcna7 Rasgef1a Nradd Eps15l1 Niban3 Rab22a Zfp91 Cyp2u1 Ifi30 Pdgfra Eapp Npy1r Papss1 Lrp10 Suv39h2 Snapc4 Arhgap21 Ccdc9 Eif2d Zfp938 Mef2d Tmed6 Adprm Elmo2
Taldo1 Dlst Fntb Ppih Ccdc90b Nwd1 Oplah Serac1 L2hgdh Pbdc1 Patj Bahcc1 Tmem183a Fdx1 Lysmd4 Tmed9 Cnppd1 Amot Scn2a Gatm Med1 Slc25a22 Ift57 Parp8 Dnajc5
Cxxc4 Fbxw11 Fam78b Cep57l1 Tipin Sbsn Fbxo30 Gm11733 Ajuba Mtfmt Fanca Gxylt2 Asgr1 Phospho1 Ggta1 Map1b Arhgap26 Cacna1h Zfp1005 Prdm9 Ifitm1 Dmtf1 Slc6a8 Phf11 Map2
Emp2 Zbtb4 Mpz Zfp703 Mrpl33 Shroom3 Cnpy3 Isyna1 Adh7 Tapt1 Ccdc181 Igfals Gm10720 Efcab14 Zscan22 Psip1 Lgals2 Chmp6 Tnfaip1 Mtmr4 Get3 Abl1 Slc17a9 Sri Pdxdc1
Ptprf Ier2 Gm20431 Hoxd8 Fhl4 Lgals12 Nr2c2 Zdhhc24 Plk1 Kctd15 Spart Arhgef39 Jcad Timm23 Plcb1 Zc2hc1a Cic Micu2 Jakmip1 Gap43 Pcmtd1 Rbmxl1 Cdh24 Abhd17a Chuk
Smad9 Pcdhga4 Klk11 Gast Pwp2 Nme7 Selenos Brd7 Eif4e1b Galnt14 Nde1 Pcbp1 Myl6 Il2rb Slc15a3 Gba1 Gm20403 Lmo2 Cdkn2d Dmgdh Zfp111 Mef2b Rplp2 Entpd6 Hoxa6
Myb Zfp341 Fam181a Gfm2 Chchd4 Abcb6 Eif5b Ptprcap Ppcdc Kcnj10 Dync1i1 Hhatl Zfp961 Gpr35 Nr2c2ap Psd3 Stoml1 Prpf40b Dock11 Fam43a Cep43 Zfp113 Wfikkn2 Sppl3 Traf5
Myadml2 Galnt13 Prelp Fbxl17 Glt6d2 Rnf32 Usp43 Creld1 Pithd1 Trim15 Ykt6 Gpat4 Fam162a Stac2 Cdkl2 Mrpl16 Cacnb2 Coq10b Syce2 Cyria Gm43738 Zfp148 Vps45 Paics Gtf2h5
Fam72a Arv1 Iah1 Mad2l2 Ihh Nrtn Memo1 Chrna4 Prkab1 Ppp6r3 C2cd4b Zfp319 Brap Fcho2 Magee1 Eno2 Sh2b1 Zfp395 Zfand3 Tgm2 Arl2bp Pmaip1 Ran Wif1 Mcoln1
Kdelr1 Stac3 Mdga1 Reep5 Rptor Lpar1 Twf2 Trip12 Spdya Nudcd2 Slc35f2 Sncg Hacl2 Insyn1 Virma Plaat3 Cpne8 Snx27 Nmu Sema3e Msc Ptpn2 Gpx8 Trappc11 Cops5
Cpq Tpp2 Aplp1 Pdcd11 Clstn1 Serpinb6c Sec24b Cfap69 Rnase10 Sh2d3c Rpl41 Ildr2 Usp19 Adamts6 Atp9b Oacyl Fut9 Bola3 Rpl4 Slc35c1 Rap1gds1 Tm9sf2 Wdr31 Cdca5 Zbbx
Irf7 Smoc2 Scrt2 Fibin Bltp3a Camk1 Qars1 Crk Emc3 Heca Prpf6 Armc1 Ggnbp2 Myl12a Srsf5 Reps2 Fancd2os Dtnb Calm3 Plin4 Ctps1 Cops8 2210418O10Rik Zcchc17 Cyp4f16
Exoc3l Dph5 Mark3 Cenps Wrap53 Pnkd Mfap5 Zfp354c Cryzl1 Lancl1 Ost4 Ndc80 Hspa2 Irag2 Ptch1 Dnajc3 Uba6 Rpl8 Serpinh1 Flywch1 Mt4 Il17d Dlx2 Ywhaq Tlk2
Napg Mrpl32 Arhgap17 Pfdn4 Lamb1 Cd1d2 Selenof Reep2 Lhx1 Ets1 Tusc2 Cpeb1 Commd8 Fgf8 Yrdc Impa2 Ttc17 Adra1d Mrps6 Trim6 Nkain1 Utp14b Cpeb3 Rrp1b Mef2a
Fkbp4 Tmem33 Dbp Elovl1 Cav1 Caprin2 Cabcoco1 Cox16 4930507D05Rik Dvl1 Vamp1 Arl5a Zfp141 Fhip1b Exosc10 Cxcr4 Lekr1 Snx33 Smim10l1 Smad3 Tjp1 Atp2b2 Heatr1 Zfp692 Nox4
Csrnp3 Eln Galt Sac3d1 Kif18b Sema4b
